Organism: Homo sapiens
Source: miEAA, miRBase Cluster precursor

microRNAs (2):
hsa-mir-7846 hsa-mir-4632

microRNA set: chr1 12166943 12191773
